GOBP_SKIN_MORPHOGENESIS
Mus musculus, MSigDB 2026.2.Mm, GO biological process

skin morphogenesis

Exact source: GO:0043589

Members (13):
Ahdc1, Cdsn, Col1a1, Col1a2, Errfi1, Itga2, Itga6, Itgb4, Psen1, Psen2, Srf, Trp63, Vps33b
